# organ growth

Organism: Xenopus laevis
Source: Gene Ontology annotations
Aspect: biological process
Evidence codes: ISS sequence or structural similarity

The increase in size or mass of an organ. Organs are commonly observed as visibly distinct structures, but may also exist as loosely associated clusters of cells that function together as to perform a specific function.

Genes annotated directly (1):
- ier3ip1.L (immediate early response 3 interacting protein 1 L homeolog): acts upstream of or within, ISS

Further genes annotated to more specific terms (4):
sox9.S, adprhl1.S, tsku.S, tsku.L

Identifier: GO:0035265
Parent terms: is a multicellular organismal process; is a developmental growth
Child terms with annotated genes: heart growth (1); bone growth (3)
